Organism: Pseudomonas aeruginosa PAO1
Source: Gene Ontology annotations
Aspect: molecular function
Evidence codes: IBA biological aspect of ancestor; IEA electronic annotation

Genes annotated directly (1):
- PA2160 (glycosyl hydrolase): enables, IEA; IBA

GO term: amylo-alpha-1,6-glucosidase activity
Catalysis of the hydrolysis of (1->6)-alpha-D-glucosidic branch linkages in glycogen phosphorylase limit dextrin. Limit dextrin is the highly branched core that remains after exhaustive treatment of glycogen with glycogen phosphorylase. It is formed because these enzymes cannot hydrolyze the (1->6) glycosidic linkages present.
Identifier: GO:0004135
Synonyms: amylo-1,6-glucosidase activity
Parent terms: is a alpha-glucosidase activity
